Organism: Drosophila melanogaster
Source: Alliance of Genome Resources curated wild-type expression

Genes expressed here (3):
- Gr33a (Gustatory receptor 33a): (third instar larval stage, in situ reporter) PMID:27555807
- Gr66a (Gustatory receptor 66a): (third instar larval stage, in situ reporter) PMID:27555807
- Gr94a (Gustatory receptor 94a): (third instar larval stage, in situ reporter) PMID:27555807

Structure: gustatory receptor neuron C2 of the terminal organ distal group
Larval gustatory receptor neuron of the terminal organ distal group. It has a cell body in the terminal organ ganglion and innervates campaniform sensillum P1 of the terminal organ distal group (Rist and Thum, 2017). There is one of these cells per hemisphere and it expresses at least 7 different gustatory receptors (Kwon et al., 2011). The C2 neuron responds to changes in salt concentration, some amino acids and sucrose (van Giesen et al., 2016).
Identifier: FBbt:00047456
Parent terms: is a sensory neuron of campaniform sensillum; is a sugar-sensing neuron; is a salt-sensing neuron; is a umami-sensing neuron; is a gustatory receptor neuron of terminal organ distal group
